retrograde neuronal dense core vesicle transport
Bos taurus, Gene Ontology annotations

The directed movement of neuronal dense core vesicles along axonal microtubules towards the cell body.

Identifier: GO:1990049
Synonyms: retrograde dense core granule trafficking; retrograde dense core granule transport
Parent terms: is a retrograde axonal transport; is a vesicle transport along microtubule; is a dense core granule cytoskeletal transport
Aspect: biological process
Evidence codes: IBA biological aspect of ancestor

Genes annotated directly (1):
- KIF1C (kinesin family member 1C): involved in, IBA
